Gene list: Trigeminal neuralgia
Species: Homo sapiens
Database: Enrichr library Jensen DISEASES
Set type: genes associated with a disease
Resource: http://diseases.jensenlab.org/

Genes (11):
MBD1, BNIPL, MTRNR2L4, LIPN, PGRMC1, GSTO1, MT-TC, KANTR, STK32C, JMJD6, IL24
